Disease: Galloway-Mowat syndrome 7
Species: Caenorhabditis elegans
Database: Alliance of Genome Resources disease annotations
Description: A Galloway-Mowat syndrome that has material basis in homozygous or compound heterozygous mutation in the NUP107 gene on chromosome 12q15.
Identifier: DOID:0061290
Synonyms: GAMOS7
Parent terms: is a autosomal recessive disease; is a Galloway-Mowat syndrome
Evidence codes: IEA electronic annotation

Associated genes (1):
- npp-5 (Nuclear pore complex protein 5): implicated via orthology, IEA based on NUP107 (Hsa)
